Organism: Homo sapiens
Source: Enrichr library ClinVar 2025
Set type: genes associated with a disease
Resource: https://www.ncbi.nlm.nih.gov/clinvar/

Genes (24):
- CHMP1A (charged multivesicular body protein 1A)
- SLC25A46 (solute carrier family 25 member 46)
- VRK1 (VRK serine/threonine kinase 1)
- COLEC12 (collectin subfamily member 12)
- VPS53 (VPS53 subunit of GARP complex)
- COASY (Coenzyme A synthase)
- TSEN2 (tRNA splicing endonuclease subunit 2)
- TSEN54 (tRNA splicing endonuclease subunit 54)
- AMPD2 (adenosine monophosphate deaminase 2)
- EXOSC8 (exosome component 8)
- VPS51 (VPS51 subunit of GARP complex)
- RARS2 (arginyl-tRNA synthetase 2, mitochondrial)
- MINPP1 (multiple inositol-polyphosphate phosphatase 1)
- PCLO (piccolo presynaptic cytomatrix protein)
- ATAD3A (ATPase family AAA domain containing 3A)
- SEPSECS (Sep (O-phosphoserine) tRNA:Sec (selenocysteine) tRNA synthase)
- TSEN34 (tRNA splicing endonuclease subunit 34)
- EXOSC9 (exosome component 9)
- MUTYH (mutY DNA glycosylase)
- SLC35A1 (solute carrier family 35 member A1)
- TOE1 (target of EGR1, exonuclease)
- TBC1D23 (TBC1 domain family member 23)
- EXOSC3 (exosome component 3)
- PCCA (propionyl-CoA carboxylase subunit alpha)

Gene set: PONTOCEREBELLAR HYPOPLASIA
